# metal ion binding (GO:0046872)

Organism: Caenorhabditis elegans
Source: WormEnrichr library GO Molecular Function GeneRIF Predicted zscore
Set type: genes predicted for the term from their co-expression with genes already linked to it

Genes (200):
mrp-1, spc-1, rei-2, C11E4.6, F26F12.3, unc-16, pef-1, exp-2, unc-103, rpm-1, tag-278, hlb-1, sem-4, klc-2, dys-1, unc-64, unc-41, arcp-1, unc-80, vhp-1, M02E1.1, tub-2, lev-10, F32B5.7, tpa-1,
unc-68, unc-36, rig-3, hif-1, unc-14, dgk-1, jnk-1, max-1, zfh-2, spv-1, egl-15, plx-2, C02B10.3, acy-1, ilcr-1, ptl-1, atgp-1, zoo-1, cca-1, wdr-62, W06H8.6, lin-59, daf-5, unc-73, ZK265.7,
K02A6.3, mpz-1, feh-1, nlr-1, che-12, abts-3, K09F5.6, kin-2, rgs-6, Y54G2A.26, madd-2, ptr-5, ptp-1, deb-1, kin-29, unc-43, T23F2.2, plc-1, ccb-1, mig-39, unc-53, unc-83, ldb-1, slo-1, syd-1,
nep-11, kpc-1, acy-3, unc-51, bam-2, K05F1.6, fmil-1, sad-1, uig-1, ceh-18, frm-8, hlh-30, lec-3, sma-9, nrx-1, tag-180, Y64G10A.7, Y43F8C.3, twk-2, gar-2, che-3, F43B10.1, unc-70, F54E4.3, F28E10.1,
gpa-7, tmc-1, unc-44, nlg-1, dyc-1, unc-104, zag-1, gar-3, cla-1, F10E7.9, kin-1, olrn-1, fln-2, attf-4, lim-9, pde-4, pitp-1, DH11.5, unc-79, cest-19, lin-14, cdh-1, unc-2, nep-21, C34F6.10,
unc-9, cdka-1, unc-1, svh-5, dep-1, nhr-1, dlk-1, ncx-2, kcc-2, aex-3, ckr-2, gbb-1, kin-36, qui-1, H11E01.3, gpcp-1, syg-1, egl-2, B0198.3, miz-1, sup-37, rbf-1, F21D12.3, C26D10.6, camt-1,
inx-1, trk-1, lgc-39, nhr-3, ZK287.1, lin-2, T28D6.4, jac-1, ptp-3, dyn-1, W03G11.4, frm-3, hda-4, cpna-5, unc-49, bug-1, egl-44, clip-1, unc-18, nep-26, egl-19, gfrl-1, egl-8, seb-3, unc-7,
rpy-1, F33G12.6, tax-6, unc-82, cfi-1, T13H5.1, ctbp-1, jph-1, rhgf-1, lad-2, tom-1, unc-10, C29H12.6, egl-30, dop-5, jip-1, klp-4, unc-13, sipa-1, H10E21.5, T12A7.2, exc-7, egl-10, dmsr-1, nhr-40
